# PMC6547541-13059 2019 1713 MOESM2 ESM.xlsx-Betw DN-Unnamed 62

Organism: Homo sapiens
Source: Enrichr library Rummagene signatures
Set type: gene sets mined from supplementary tables of open-access papers
Resource: https://rummagene.com/

Labelled down (51):
- INSM1 (INSM transcriptional repressor 1)
- LMNA (lamin A/C)
- LMO4 (LIM domain only 4)
- MAGED2 (MAGE family member D2)
- MECP2 (methyl-CpG binding protein 2)
- MNT (MAX network transcriptional repressor)
- MYO1C (myosin IC)
- NFE2L2 (NFE2 like bZIP transcription factor 2)
- NFKBIL1 (NFKB inhibitor like 1)
- NR1H4 (nuclear receptor subfamily 1 group H member 4)
- OLFM1 (olfactomedin 1)
- OVOL1 (ovo like transcriptional repressor 1)
- PIH1D1 (PIH1 domain containing 1)
- PKHD1 (PKHD1 ciliary IPT domain containing fibrocystin/polyductin)
- PRKRA (protein activator of interferon induced protein kinase EIF2AK2)
- PRLR (prolactin receptor)
- PRRX1 (paired related homeobox 1)
- PSMD2 (proteasome 26S subunit ubiquitin receptor, non-ATPase 2)
- PSMD3 (proteasome 26S subunit, non-ATPase 3)
- PTPN22 (protein tyrosine phosphatase non-receptor type 22)
- RAB27A (RAB27A, member RAS oncogene family)
- RBM39 (RNA binding motif protein 39)
- RELA (RELA proto-oncogene, NF-kB subunit)
- RNF40 (ring finger protein 40)
- SDF2 (stromal cell derived factor 2)
- SFPQ (splicing factor proline and glutamine rich)
- SIRT7 (sirtuin 7)
- SIX2 (SIX homeobox 2)
- SKP1 (S-phase kinase associated protein 1)
- SLC12A7 (solute carrier family 12 member 7)
- SMAD1 (SMAD family member 1)
- SMAD6 (SMAD family member 6)
- SMARCA4 (SWI/SNF related BAF chromatin remodeling complex subunit ATPase 4)
- SMARCC1 (SWI/SNF related BAF chromatin remodeling complex subunit C1)
- SNCA (synuclein alpha)
- SPPL3 (signal peptide peptidase like 3)
- SRPK1 (SRSF protein kinase 1)
- SRSF9 (serine and arginine rich splicing factor 9)
- TADA3 (transcriptional adaptor 3)
- TGIF1 (TGFB induced factor homeobox 1)
- TGIF2 (TGFB induced factor homeobox 2)
- TRIM31 (tripartite motif containing 31)
- TRIM32 (tripartite motif containing 32)
- TTLL3 (tubulin tyrosine ligase like 3)
- YWHAQ (tyrosine 3-monooxygenase/tryptophan 5-monooxygenase activation protein theta)
- ZC3H12A (zinc finger CCCH-type containing 12A)
- ZNF207 (zinc finger protein 207)
- ZNF444 (zinc finger protein 444)
- ZNF593 (zinc finger protein 593)
- ZNF598 (zinc finger protein 598, E3 ubiquitin ligase)
- ZNF710 (zinc finger protein 710)

Study: PMC6547541
